Fusarium oxysporum f. sp. lycopersici 4287: curated Gene Ontology annotations
Source: UniProt-GOA
Evidence codes: EXP inferred from experiment; IDA direct assay; IGI genetic interaction; IMP mutant phenotype; ISS sequence or structural similarity

D-xylose fermentation (biological process, GO:0044577)
- FOXG_03074 (Transaldolase): involved in, IDA

aerobic respiration (biological process, GO:0009060)
- LAT1 (Dihydrolipoyllysine-residue acetyltransferase component of pyruvate dehydrogenase complex, mitochondrial): involved in, IMP PMID:34927582

negative regulation of cellular respiration (biological process, GO:1901856)
- SIR5 (NAD-dependent protein deacylase SIR5): involved in, IMP PMID:34927582

pentose-phosphate shunt, non-oxidative branch (biological process, GO:0009052)
- FOXG_03074: involved in, IDA

pyruvate decarboxylation to acetyl-CoA (biological process, GO:0006086)
- LAT1: involved in, IMP PMID:34927582

thiamine biosynthetic process (biological process, GO:0009228)
- sti35 (Thiamine thiazole synthase): involved in, IMP PMID:17964830

NAD-dependent protein decrotonylase activity (molecular function, GO:0160011)
- SIR5: enables, IDA (has input UniProtKB:A0A0D2Y5A7) PMID:34927582

cysteine-dependent adenosine diphosphate thiazole synthase activity (molecular function, GO:0160205)
- sti35: enables, IGI with UniProtKB:P32318 PMID:17964830

histone decrotonylase activity, NAD-dependent (molecular function, GO:0160012)
- SIR5: enables, IMP PMID:34927582

protein decrotonylase activity (molecular function, GO:0160008)
- SIR5: enables, EXP PMID:34927582

transaldolase activity (molecular function, GO:0004801)
- FOXG_03074: enables, IDA

chromosome (cellular component, GO:0005694)
- SIR5: located in, EXP PMID:34927582

cytoplasm (cellular component, GO:0005737)
- FRQ1 (Primary circadian oscillator component FRQ1): located in, ISS
- FRQ10 (Circadian oscillator component FRQ10): located in, ISS
- veA (Developmental and secondary metabolism regulator veA): located in, ISS
- velB (Velvet complex subunit B): located in, ISS

cytosol (cellular component, GO:0005829)
- SIR5: located in, IDA PMID:34927582

endoplasmic reticulum lumen (cellular component, GO:0005788)
- DNJ1 (Tetratricopeptide repeat and J domain-containing co-chaperone DNJ1): located in, ISS

endoplasmic reticulum membrane (cellular component, GO:0005789)
- chs7 (Chitin synthase export chaperone): located in, ISS

extracellular region (cellular component, GO:0005576)
- FOXG_02746 (Class II hydrophobin FOXG_02746): located in, ISS
- FOXG_02748 (Class II hydrophobin FOXG_02748): located in, ISS

mitochondrial matrix (cellular component, GO:0005759)
- LAT1: located in, EXP PMID:34927582

mitochondrion (cellular component, GO:0005739)
- SIR5: located in, IDA PMID:34927582
- LAT1: located in, IDA PMID:34927582

nucleus (cellular component, GO:0005634)
- FRQ1: located in, ISS
- FRQ10: located in, ISS
- sge1 (Global transcription regulator sge1): located in, EXP PMID:19851506
- veA: located in, ISS
- SIR5: located in, IDA PMID:34927582
- velB: located in, ISS
- laeA (Secondary metabolism regulator laeA): located in, ISS

plasma membrane (cellular component, GO:0005886)
- FUB11 (Efflux pump FUB11): located in, ISS
